CSNK1D (casein kinase 1 delta)
Homo sapiens, KEA3, prePPI library

Content: binding partners predicted by PrePPI

Interacting proteins (1006):
AAK1, AATF, ABHD5, ABI1, ABL1, ABL2, ABTB2, ACAP1, ACAP2, ACSL5, ACVR1, ACVR1B, ACVR1C, ACVR2A, ACVR2B, ACVRL1, ADA, ADAM9, ADNP, ADRA1B, ADRB2, AGAP1, AGAP3, AGAP5, AGAP7P,
AGO1, AGO3, AGO4, AKAP9, AKT1, AKT2, AKT3, AKTIP, ALK, AMFR, AMHR2, AMPD2, ANAPC1, ANAPC2, ANAPC4, ANKFY1, ANKK1, ANKRD10, ANKRD13C, ANKRD34B, ANKRD37, ANKRD49, ANKRD52, ANKRD54, ANKRD9,
ANKS1A, AP1B1, AP2B1, APC, APCDD1, APOA4, APOA5, APOE, APP, ARAF, ARAP1, ARFGAP1, ARFGAP2, ARIH1, ARIH2, ARNT, ARRB2, ASAP1, ASAP3, ASB18, ASB6, ASB7, ASB8, ASPG, ATG16L1,
ATG4B, ATM, ATOH7, ATP5F1A, ATP5F1B, AURKAIP1, AURKC, AXIN1, AXIN2, BACE1, BAG3, BAP1, BARD1, BARX1, BAX, BAZ1B, BCCIP, BCL2, BCL2L1, BCL3, BCL6, BCOR, BCORL1, BCR, BECN1,
BHLHE40, BIN3, BMAL2, BMPR1A, BMPR1B, BMPR2, BMX, BRAF, BRCA1, BRSK1, BRSK2, BTRC, BUB1B, BUB3, BYSL, CAB39, CAB39L, CABLES2, CACNG2, CACNG4, CAD, CAMK1, CAMK1D, CAMK2A, CAMK2D,
CAMK2G, CAMKK1, CAMKK2, CAMTA2, CANT1, CAPN1, CARTPT, CASK, CASP1, CAV1, CBLB, CBY1, CCDC88C, CCNA1, CCNA2, CCNB1, CCND1, CCND2, CCND3, CCNE1, CCNF, CCNG1, CCNG2, CCNK, CCNL2,
CCNO, CCNT1, CCNY, CCNYL1, CD2AP, CDC16, CDC20, CDC23, CDC27, CDC34, CDC42, CDC42BPA, CDC42BPB, CDC42BPG, CDK1, CDK10, CDK11A, CDK11B, CDK12, CDK14, CDK16, CDK17, CDK2, CDK3, CDK4,
CDK5, CDK5R1, CDK5R2, CDK6, CDK7, CDK8, CDK9, CDKL1, CDKL3, CDKL4, CDKN2A, CDKN2B, CDKN2D, CEP128, CHAF1B, CHD8, CHEK1, CHEK2, CHRNB2, CHUK, CILK1, CIT, CLK1, CLK2, CLK3,
CLK4, CLN3, CLN6, CLN8, CLOCK, CNKSR3, CNPPD1, COPA, COPB1, CORO1C, CPT1A, CRAMP1, CREB1, CREM, CRH, CRK, CRKL, CRX, CRY2, CSK, CSNK1A1, CSNK1A1L, CSNK1D, CSNK1E, CSNK1G1,
CSNK1G2, CSNK1G3, CSNK2A1, CSNK2A2, CSNK2A3, CSNK2B, CTNNB1, CTNNBIP1, CTNND1, CTR9, CUL1, CUL2, CUL3, CUL4A, CUL5, CYLD, DACT1, DACT2, DACT3, DAP3, DAPK1, DAPK3, DAXX, DBNDD2, DBNL,
DCAF7, DCLK1, DCLK2, DDB1, DDR2, DDX27, DDX3X, DEDD, DGKZ, DISC1, DKK1, DMPK, DNAJB2, DRAXIN, DRD1, DRD2, DRD3, DRICH1, DSTYK, DTL, DVL1, DVL2, DVL3, DYNC1H1, DYRK1A,
DYRK1B, DYRK2, ECPAS, EDEM1, EEF1D, EGFR, EGLN2, EGR3, EIF2AK1, EIF2AK2, EIF2AK4, EIF2B5, EIF3B, EIF4A3, EIF5A, EIF5AL1, ELAVL1, ELOC, ELP2, EMD, EML4, EP300, EPHA2, EPHA4, EPHB2,
EPHB4, ERBB2, ERBB3, ERBB4, ERCC8, ERLIN1, ERLIN2, ERN1, ERN2, ESR1, EWSR1, EZR, FABP1, FAF1, FBXO31, FBXW11, FBXW4, FBXW7, FEM1A, FEM1B, FEM1C, FGF10, FGFR1, FGR, FHL1,
FKBP1A, FLNA, FLT1, FOXO3, FOXP3, FOXRED2, FRZB, FURIN, FYN, FZR1, GABPB1, GABPB2, GAK, GAPDHS, GCLC, GEMIN7, GHRH, GHRL, GIPC1, GIT1, GIT2, GJA1, GLI3, GNA11, GNA12,
GNAI2, GNAI3, GNAO1, GNAQ, GNAS, GNB1, GNB2, GNB4, GNB5, GORASP2, GPANK1, GRB10, GRB2, GRK1, GRK2, GRK3, GRK4, GRK5, GRK6, GSC, GSK3A, GSK3B, GTF2B, HBP1, HCK,
HCLS1, HDAC2, HDAC3, HDAC4, HDAC6, HECTD1, HGS, HHEX, HIF1A, HIPK1, HIPK2, HIPK3, HIPK4, HMGXB4, HNRNPD, HNRNPM, HRAS, HSP90AB1, HSP90B1, HSPA4, HSPA5, HSPBP1, HSPD1, IBTK, IDE,
IFT52, IFT88, IGF1, IGF1R, IKBKB, IKBKE, IL1B, IL6ST, ILK, ING4, INPPL1, INSR, INVS, IRAK1, IRAK3, IRS1, IRS2, ITCH, ITGB2, ITK, ITSN1, JAK1, JAK2, JPT2, JUN,
JUP, KALRN, KAT5, KATNB1, KCNH7, KCTD10, KCTD17, KDM4B, KDR, KIDINS220, KIN, KIT, KLC1, KMT2A, KPNA1, KRAS, KSR1, KSR2, LASP1, LATS1, LATS2, LCK, LDLRAD4, LIMK1, LIMK2,
LMTK2, LRP1, LRP5, LRRK2, LTBP4, LURAP1, LYN, MAF1, MAK, MAP2K1, MAP2K2, MAP2K3, MAP2K4, MAP2K5, MAP2K6, MAP2K7, MAP3K1, MAP3K10, MAP3K11, MAP3K12, MAP3K14, MAP3K2, MAP3K20, MAP3K21, MAP3K3,
MAP3K4, MAP3K5, MAP3K6, MAP3K7, MAP3K8, MAP3K9, MAP4K1, MAP4K2, MAP4K3, MAP4K4, MAP4K5, MAPK1, MAPK11, MAPK12, MAPK14, MAPK15, MAPK3, MAPK6, MAPK7, MAPK8, MAPK8IP3, MAPK9, MAPKAPK2, MAPKAPK3, MAPKAPK5,
MAPRE1, MAPT, MARK1, MARK2, MARK3, MARK4, MAST1, MAST2, MAST3, MAST4, MASTL, MAT2A, MBD2, MCC, MCL1, MDM2, MDM4, MED12, MELK, MEN1, MEPCE, MESP1, MIB2, MICU2, MIER1,
MIF, MINK1, MKNK1, MKNK2, MLLT1, MLXIPL, MRE11, MSN, MTOR, MTSS1, MUL1, MYH9, MYLIP, MYLK, N4BP1, NBN, NCK1, NCK2, NDFIP1, NEDD4, NEDD4L, NEK11, NEK6, NEK7, NEK8,
NEK9, NFIL3, NFKB1, NFKB2, NFKBIA, NFKBID, NFKBIZ, NHERF1, NKX2-5, NLK, NOB1, NONO, NOTCH1, NOTCH2, NOTCH4, NPLOC4, NR1D1, NR1H2, NR2F6, NR5A1, NRAS, NRBP1, NRDC, NUAK1, NUAK2,
OGA, OPN3, OPN4, OS9, OXSR1, PABPC1, PABPC1L, PABPC4, PACSIN3, PAFAH1B1, PAK1, PAK2, PAK3, PAK4, PAK5, PAK6, PAN2, PAN3, PARP1, PAX4, PCBP2, PCM1, PDCD4, PDGFRB, PDPK1,
PEAK1, PEBP1, PER1, PER2, PER3, PGLYRP1, PHIP, PHKG1, PHKG2, PHLPP1, PIAS4, PIK3R4, PIM1, PIM2, PIM3, PIN1, PINK1, PKM, PKN1, PKN2, PKN3, PLA2G6, PLEKHM2, PLK1, PLK2,
PLK3, PLK4, PMCH, PML, PNCK, PNPLA2, POLDIP3, POLR2A, POMK, POU5F1, PPARA, PPM1A, PPM1B, PPP1CA, PPP1CB, PPP1CC, PPP1R12A, PPP1R12C, PPP1R14A, PPP1R16A, PPP2CA, PPP2CB, PPP2R1A, PPP2R5C, PPP5C,
PPP6C, PRKAA1, PRKAA2, PRKAB1, PRKACA, PRKACB, PRKACG, PRKAG1, PRKAG2, PRKAR1A, PRKAR1B, PRKAR2A, PRKAR2B, PRKCA, PRKCB, PRKCD, PRKCE, PRKCG, PRKCH, PRKCI, PRKCQ, PRKCZ, PRKD1, PRKD2, PRKD3,
PRKG2, PRKX, PROP1, PRP4K, PRPF19, PSEN1, PSEN2, PSKH1, PSKH2, PSMA2, PSMA3, PSMA7, PSMB1, PSMB2, PSMC1, PSMC2, PSMC3, PSMC4, PSMC5, PSMD1, PSMD10, PSMD11, PSMD12, PSMD13, PSMD14,
PSMD2, PSMD3, PSMD4, PSMD7, PSMD8, PSMD9, PSME3, PTBP1, PTBP3, PTEN, PTGDS, PTK2, PTK2B, PTK6, PTPA, PTPN1, PTPN11, PTPN14, PTPN3, PXK, PXN, PYGO2, RAB23, RAB5A, RAB5C,
RAC1, RAC2, RACK1, RAD21, RAD23A, RAD23B, RAD51, RAF1, RAN, RAPGEF3, RARG, RASD2, RB1CC1, RBBP4, RBBP7, RBCK1, RBM14, RBM42, RBPMS, RCHY1, RELA, RET, RHOA, RHOBTB2, RHOC,
RHOG, RHOJ, RICTOR, RIOK1, RIOK2, RIOK3, RIPK1, RIPK2, RLIM, RNF180, RNF31, RNF4, RNF40, RNPS1, ROCK1, ROCK2, ROR2, RP2, RPL4, RPS11, RPS24, RPS3, RPS4X, RPS6KA1, RPS6KA2,
RPS6KA3, RPS6KA4, RPS6KA5, RPS6KA6, RPS6KB1, RPS6KB2, RPS6KC1, RPTOR, RUVBL2, RYK, SACK1H, SALL1, SBK1, SCAP, SCYL1, SCYL2, SDC1, SEC24A, SEC61B, SENP2, SFN, SFPQ, SFRP1, SFRP2, SGK1,
SGK3, SGSM3, SH3D19, SHH, SIAH2, SIK2, SIK3, SIN3A, SIRT1, SIX3, SKP1, SLK, SMAD2, SMAD3, SMAD4, SMAD7, SMC1A, SMC3, SMURF1, SNAPIN, SNCA, SNRK, SOCS1, SOCS3, SOX17,
SOX2, SOX4, SOX7, SPEG, SPTAN1, SQSTM1, SRC, SRMS, SRPK1, SRPK2, SRPK3, STAT1, STAT3, STAT5A, STAT5B, STAT6, STK11, STK16, STK17A, STK17B, STK24, STK25, STK26, STK3, STK32B,
STK32C, STK35, STK36, STK38, STK38L, STK4, STK40, STRADA, STRAP, STRN, STRN4, STUB1, SUMO1, SUMO2, SUPT5H, SUPT6H, SYK, SYVN1, TAB2, TAF1, TAF4, TAF5, TAF9, TAFAZZIN, TAOK1,
TAOK2, TAOK3, TARS1, TAX1BP3, TBC1D14, TBC1D22A, TBCK, TBK1, TBL1X, TBL1XR1, TEC, TERF2, TESK1, TESK2, TEX264, TGFBR1, TGFBR2, TIMELESS, TLE1, TLE3, TLK1, TLK2, TNF, TNFAIP1, TNFRSF1A,
TNIK, TNK2, TNKS, TNKS2, TP53, TP53RK, TRA2A, TRAF2, TRAF4, TRAF6, TRIB1, TRIB2, TRIB3, TRIM28, TRIM9, TRIO, TSC1, TSC2, TSR1, TSSK2, TSSK3, TSSK6, TTBK1, TTBK2, TTK,
TUFM, TYK2, UBA1, UBC, UBD, UBE2A, UBE2B, UBE2D1, UBE2D2, UBE2D3, UBE2G2, UBE2H, UBE2I, UBE2K, UBE2L3, UBE2N, UBE2S, UBE3A, UBQLN1, UBR2, UBR5, UBXN1, UFD1, UHMK1, UHRF2,
ULK1, ULK2, ULK3, UPF1, USP11, USP16, USP19, USP20, USP22, USP36, USP39, USP4, USP44, USP5, USP7, USP9X, UTP18, UTS2R, VAV1, VAV2, VAV3, VCP, VRK1, VRK2, VRK3,
WDR11, WDR33, WDR45, WDR45B, WDR46, WDR48, WDR5, WNT11, WNT2, WNT2B, WNT3A, WNT4, WNT5B, WNT7A, WWP2, XAB2, XPO1, XRCC6, YES1, YWHAB, YWHAE, YWHAG, YWHAH, YWHAQ, YWHAZ,
ZAP70, ZDHHC13, ZDHHC17, ZEB2, ZFP36, ZRANB1
